tripeptide transmembrane transporter activity
Candida tropicalis MYA-3404, Gene Ontology annotations

Enables the transfer of a tripeptide, a compound containing three amino acids linked together by peptide bonds, from one side of a membrane to the other.

Identifier: GO:0042937
Parent terms: is a oligopeptide transmembrane transporter activity
Aspect: molecular function
Evidence codes: IEA electronic annotation

Genes annotated directly (3):
- CTRG_00874 (peptide transporter PTR2): enables, IEA
- CTRG_06212 (peptide transporter PTR2): enables, IEA
- OPT7 (Opt7p): enables, IEA
